# pantothenate transmembrane transport

Organism: Sus scrofa
Source: Gene Ontology annotations
Aspect: biological process
Evidence codes: IBA biological aspect of ancestor; IEA electronic annotation

The process in which pantothenate is transported across a membrane. Pantothenate is the anion of pantothenic acid, the amide of beta-alanine and pantoic acid; it is a B complex vitamin that is a constituent of coenzyme A and is distributed ubiquitously in foods.

Genes annotated directly (1):
- SLC5A6 (solute carrier family 5 member 6): involved in, IBA; IEA

Identifier: GO:0015887
Synonyms: pantothenate membrane transport; pantothenate transport; vitamin B5 transport
Parent terms: is a monocarboxylic acid transport; is a vitamin transmembrane transport; is a modified amino acid transport; is a carboxylic acid transmembrane transport
